Compound: DESFLURANE
Species: Homo sapiens
Database: DSigDB
Evidence: text mining of abstracts

Genes named with it (5):
- IL10 (interleukin 10): PMID 24998117, 24998117, 25096778, 25096778, 24409654, 24352713
- DES (desmin): PMID 20442541, 21253373, 23592610, 23090102, 22315330
- ARSA (arylsulfatase A): PMID 24701731, 21702937, 22870361, 20608208, 24809482, 24107662
- IL6 (interleukin 6): PMID 24509399, 23314110, 23775574, 21399490, 23090102
- CASP3 (caspase 3): PMID 21293251, 21956042, 21615348, 22368036, 20966438, 20007710
